Set: increased trabecular bone mass
Species: Mus musculus (genes given as human orthologs)
Database: Harmonizome dataset MPO Gene-Phenotype Associations
Description: greater total amount of trabecular bone tissue contained in the skeleton (Mammalian Phenotype Ontology, MP_0010872)
Link: http://www.informatics.jax.org/searches/Phat.cgi?id=MP:0010872
Set type: phenotype
Association: gene-phenotype associations from phenotyping studies of knockout mice
Measurement: association by various assays depending on phenotype

Genes (15):
CSF1 CTSK DCSTAMP GAB2 GSK3B LTBP3 MMP13 PLXNA1 PPARG SIGLEC15 SMURF1 SRC TCIRG1 TOB1 TYROBP
